Organism: Homo sapiens
Source: GenCC gene-disease validity submissions

Genes (1):
- ATP7A (ATPase copper transporting alpha): moderate (x-linked, Ambry Genetics); moderate (x-linked, ClinGen) PMID:14985388 PMID:20170900; strong (x-linked, Labcorp Genetics (formerly Invitae)) PMID:19194885 PMID:20170900; supportive (x-linked, Orphanet) PMID:20170900; 2 more

Disease: X-linked distal spinal muscular atrophy type 3
Identifier: MONDO:0010338
